Kidney-L3-Schwann / Neural
Homo sapiens, Enrichr library Azimuth 2023

Set type: marker genes of a cell type
Resource: https://azimuth.hubmapconsortium.org/

Genes (9):
CADM2, CYP27C1, GINS3, KIRREL3, NCAM1, NRXN1, PRIMA1, SCN7A, ZNF536
